Organism: Mus musculus
Source: TFLink, small- and large-scale evidence

Targets (6):
Akr1b8, Ar, Cdkn1a, Nr5a1, Rhox5, Sf1

Transcription factor: Tcf21 (transcription factor 21)
